Organism: Homo sapiens
Source: Enrichr library Rare Diseases AutoRIF ARCHS4 Predictions
Set type: genes associated with a disease
Resource: https://amp.pharm.mssm.edu/geneshot/

Genes (200):
ABCC1, ABR, ACIN1, ACLY, AFF4, AGAP3, ANAPC2, ANKRD52, AP2B1, AP3D1, ARF3, ARHGAP35, ARHGEF11, ARHGEF2, ARL8A, ATXN1L, ATXN2L, ATXN7L3, BLTP2, CALM3, CARM1, CCAR2, CCDC71, CDC42BPB, CDC50A,
CHD3, CHERP, CHMP4B, CIC, CLCN7, CLPTM1, CLTC, CMTR1, CNOT1, CNOT3, CPE, DCAF15, DCTN1, DENND5A, DHX37, DHX38, DLG4, DNAJC5, DYNC1H1, ECPAS, EEF2, EIF3B, EIF4G1, EPB41L3, FAM168A,
FAM168B, FBXL19, FLII, FLNA, FUBP3, GALNT2, GANAB, GAS7, GATAD2A, GCN1, GIT1, GLS, GLYR1, GNB1, GNL1, GPR107, GRINA, GSK3A, GTF3C1, HCFC1, HDLBP, HIRA, HMGXB3, HNRNPL, HNRNPU,
HNRNPUL1, HNRNPUL2, HTT, HUWE1, IDS, IGF2R, IGSF8, ILRUN, INCENP, INTS1, ISY1-RAB43, KDM3B, KDM5C, KHSRP, KLC2, KLF16, LAMP1, LARP1, LMNB1, LMNB2, LMTK2, LONP1, MADD, MAFG, MAP2K1,
MCM3AP, MDN1, MEGF8, MINK1, MPRIP, MYBBP1A, MYH9, MYO5A, MYO9B, NACC1, NACC2, NCOR2, NCS1, NDST1, NEURL4, NFE2L1, NOP9, NSD1, NUCB1, NUP205, PACSIN2, PBX2, PDXK, PHRF1, PI4KA,
PIP5K1A, PIP5K1C, PLEKHM2, PNPLA6, POLR2A, PPP1R9B, PPP3R1, PRKCE, PRPF19, PRPF8, PRRC2A, PRRC2B, PTPN11, PTPN23, RAB35, RAD23B, RANGAP1, RAP1GAP2, RAPGEF1, REXO1, RNF169, RPTOR, SAFB, SBF1, SCAF1,
SEC16A, SENP3, SEPTIN9, SF1, SH3BP5L, SIN3B, SIRPA, SKI, SLC4A2, SMG5, SORT1, SPTAN1, SPTBN1, SRCAP, SREBF2, STRN4, SUPT5H, SUPT6H, TAF15, TAOK2, TATDN2, TBC1D9B, TCF20, TFE3, TLN1,
TMEM63B, TNPO2, TOLLIP, TRAPPC10, TRIM28, TRIP12, TRRAP, TTYH3, U2AF2, UBE3C, UBQLN1, UBR4, UBTF, UNC13A, UPF1, USF2, USP12, USP19, WNK1, XAB2, YWHAG, YWHAH, ZC3H7B, ZDHHC5, ZFP91

Set: WDHA syndrome
